RERE (arginine-glutamic acid dipeptide repeats) (part 1 of 2)
Homo sapiens, TFLink, small- and large-scale evidence

Targets (4124):
A2M, AAAS, AAMDC, AAR2, AARS2, AASDH, ABCA3, ABCA4, ABCA5, ABCB6, ABCC11, ABCC2, ABCC4, ABCC5, ABCC6, ABCD4, ABCF3, ABHD12, ABHD14A, ABHD14B, ABHD16A, ABHD2, ABI2, ABITRAM, ABRAXAS2,
ABT1, ACAA1, ACACA, ACADM, ACADS, ACADSB, ACBD4, ACBD6, ACE2, ACER2, ACKR2, ACOT2, ACOT7, ACOT8, ACOX2, ACOX3, ACP1, ACP2, ACSF3, ACSL1, ACSL3, ACSL5, ACSL6, ACSM1, ACSM3,
ACSS2, ACSS3, ACTB, ACTG1, ACTL6B, ACTMAP, ACTR3, ACTR3C, ACVR2A, ACY1, ACYP2, ADAM22, ADAM9, ADAMTS17, ADAP2, ADAT1, ADAT2, ADCK1, ADCY10, ADD3, ADGRA3, ADGRB3, ADGRG6, ADGRL1, ADH4,
ADIPOR2, ADM, ADNP, ADPGK, ADPRM, ADPRS, ADRA1D, ADRM1, ADSL, AEBP2, AEN, AFF1, AFG3L2, AFP, AGBL3, AGBL5, AGFG1, AGK, AGMAT, AGO1, AGO2, AGO3, AGPAT3, AGPS, AGT,
AHCY, AHI1, AHNAK, AHR, AHSG, AIFM2, AIMP2, AIRIM, AJUBA, AK2, AK3, AKAP1, AKAP10, AKAP8L, AKR7A2, AKT1S1, ALAD, ALAS1, ALB, ALCAM, ALDH16A1, ALDH1B1, ALDH3A1, ALDH3A2, ALDOA,
ALDOC, ALG1, ALG10, ALG10B, ALG11, ALG13, ALG14, ALG1L1P, ALG3, ALG5, ALG8, ALKBH1, ALKBH2, ALMS1, ALOXE3, ALYREF, AMACR, AMBP, AMBRA1, AMDHD2, AMMECR1L, AMOTL2, AMZ2, ANAPC11, ANAPC13,
ANAPC16, ANAPC2, ANAPC4, ANAPC5, ANGEL2, ANGPTL8, ANKLE2, ANKMY1, ANKRD1, ANKRD11, ANKRD12, ANKRD13A, ANKRD23, ANKRD24, ANKRD36, ANKRD36C, ANKRD37, ANKRD39, ANKRD40, ANKRD46, ANKRD65, ANKS3, ANKS4B, ANO6, ANO7,
ANP32E, ANXA2, ANXA5, ANXA9, AOX1, AP1AR, AP2B1, AP3B2, AP3S2, AP4M1, AP5M1, APBB2, APEH, APEX1, API5, APLP2, APMAP, APOA1, APOA2, APOB, APOBEC3C, APOBEC3D, APOC2, APOC3, APOC4,
APOF, APOL1, APOL2, APPBP2, APPL1, AQP3, AQR, ARAP1, ARB2A, ARF6, ARFGAP1, ARFGEF2, ARFIP2, ARFRP1, ARG2, ARHGAP22, ARHGAP24, ARHGAP25, ARHGAP26, ARHGAP29, ARHGAP40, ARHGAP45, ARHGAP5, ARHGEF1, ARHGEF10L,
ARHGEF12, ARHGEF16, ARHGEF17, ARHGEF2, ARHGEF37, ARHGEF40, ARHGEF7, ARID1A, ARID1B, ARID2, ARIH1, ARL14EP, ARL2, ARL2-SNX15, ARL2BP, ARL3, ARL4A, ARL5B, ARL6IP4, ARL8B, ARMC6, ARMC9, ARMH3, ARNT, ARPC2,
ARPC4, ARPC4-TTLL3, ARPC5L, ARPP19, ARRB1, ARRDC3, ARSB, ARSF, ARSG, ASAP2, ASAP3, ASB1, ASB3, ASB6, ASCC1, ASCC2, ASDURF, ASF1B, ASGR1, ASH1L, ASH2L, ASMTL, ASNS, ASNSD1, ASPH,
ASPHD1, ASPSCR1, ASS1, ASTE1, ASXL1, ATAD2, ATAD2B, ATAD3B, ATE1, ATF4, ATF5, ATF6, ATF7, ATF7-NPFF, ATF7IP2, ATG10, ATG13, ATG16L1, ATG3, ATG4B, ATG4C, ATG7, ATL1, ATM, ATP13A1,
ATP13A4, ATP1A1, ATP1B1, ATP2C1, ATP5F1B, ATP5MC1, ATP5MC3, ATP5ME, ATP5MG, ATP5MJ, ATP5PB, ATP5PD, ATP5PF, ATP6V0B, ATP6V1D, ATP6V1E1, ATP7B, ATPSCKMT, ATR, ATRAID, ATRIP, ATRN, ATXN1, ATXN1L, ATXN2,
ATXN3, ATXN7L3, AURKA, AURKAIP1, AURKB, AUTS2, AVL9, AVPI1, AXIN2, AXL, AZI2, AZIN1, B3GALNT2, B3GALT6, B3GAT3, B3GNT3, B4GALT1, B4GALT2, B4GALT3, B4GALT4, B4GALT5, B4GALT7, BACH1, BAG4, BAIAP2,
BAMBI, BAP1, BAP18, BARD1, BARHL1, BATF2, BAX, BAZ2A, BBOX1, BBS5, BCAP29, BCAR3, BCAT1, BCCIP, BCKDHA, BCKDHB, BCKDK, BCL10, BCL2L11, BCL2L13, BCL3, BCL6, BCL7C, BCL9L, BDH1,
BDH2, BEND3, BEND6, BEST1, BET1L, BFAR, BFSP1, BHLHE40, BICD2, BIN1, BIRC2, BIRC5, BIRC6, BKGD, BLOC1S1, BLOC1S4, BLOC1S5, BLOC1S5-TXNDC5, BLOC1S6, BMERB1, BMF, BMP4, BMP8A, BNIP1, BNIP2,
BNIP3, BOD1L1, BOLA3, BORCS5, BORCS8, BPHL, BPIFB2, BPNT1, BPTF, BRCA1, BRD1, BRD2, BRD9, BRF2, BRIX1, BRME1, BSG, BTAF1, BTBD1, BTBD16, BTBD19, BTBD3, BTF3L4, BTG3, BTK,
BUB3, BUD13, BYSL, BZW1, C11orf68, C11orf98, C12orf76, C14orf93, C15orf40, C15orf61, C16orf86, C17orf67, C17orf75, C18orf21, C19orf12, C19orf53, C1orf105, C1orf174, C1QTNF6, C1RL, C2, C22orf46P, C2CD2, C2CD3, C2CD4A,
C2CD5, C2orf15, C2orf68, C2orf76, C3, C3orf52, C4BPB, C4orf36, C5, C5orf22, C6orf47, C6orf62, C6orf89, C7orf25, C8A, C8G, C8orf33, C8orf76, C9orf43, CA5A, CAB39, CABLES1, CABLES2, CACNB3, CACNG2,
CACUL1, CACYBP, CALD1, CALM1, CALM2, CALM3, CALR, CALU, CAMK2B, CAMK2D, CAMK2N1, CAMLG, CAMTA2, CAND1, CANX, CAP2, CAPG, CAPN5, CAPRIN1, CAPZA2, CARD10, CARD19, CARF, CARHSP1, CARMIL2,
CARNMT1, CASC3, CASKIN2, CASP3, CASP4, CASP8, CASP9, CASTOR3P, CATSPERD, CBLC, CBS, CBX5, CC2D1A, CCAR2, CCDC107, CCDC117, CCDC12, CCDC121, CCDC122, CCDC126, CCDC134, CCDC146, CCDC174, CCDC18, CCDC183,
CCDC192, CCDC24, CCDC40, CCDC57, CCDC6, CCDC68, CCDC69, CCDC7, CCDC77, CCDC83, CCDC86, CCDC88A, CCDC88B, CCDC88C, CCDC90B, CCDC92, CCHCR1, CCL20, CCL27, CCN2, CCNC, CCND1, CCNDBP1, CCNI, CCNJ,
CCNL1, CCNL2, CCNP, CCNYL1, CCS, CCT3, CCT4, CCT5, CCT6B, CCT8, CCZ1B, CD164, CD22, CD274, CD302, CD63, CDC16, CDC25C, CDC42, CDC42EP4, CDC42SE1, CDC42SE2, CDCA2, CDCA4, CDCA5,
CDCA7, CDIP1, CDIPT, CDK18, CDK2AP1, CDK3, CDK4, CDK5R1, CDK5RAP1, CDKL3, CDR2, CDS2, CDV3, CEBPA, CEBPZ, CELF1, CELSR1, CEMIP, CENPA, CENPL, CENPM, CENPN, CENPO, CENPT, CENPU,
CENPX, CEP112, CEP170B, CEP192, CEP20, CEP43, CEP63, CEP68, CEP83, CEP95, CEPT1, CERS4, CES1, CES2, CETN3, CFAP20, CFAP206, CFAP210, CFAP298, CFAP298-TCP10L, CFAP418, CFAP68, CFAP69, CFAP74, CFAP96,
CFAP97, CFDP1, CFL1, CGN, CGNL1, CGRRF1, CHAMP1, CHCHD1, CHCHD10, CHCHD2, CHCHD7, CHCT1, CHD1, CHD2, CHD6, CHD9, CHDH, CHEK1, CHFR, CHID1, CHMP1B, CHMP2B, CHMP3, CHMP4B, CHMP6,
CHMP7, CHN2, CHP1, CHPF, CHPT1, CHRNB2, CHST15, CIAO2A, CIAO2B, CIAPIN1, CIB2, CILK1, CIRBP, CISD1, CISD2, CISD3, CITED2, CIZ1, CKAP5, CKS2, CLASP1, CLCC1, CLCN6, CLCN7, CLDN6,
CLDN7, CLDND2, CLGN, CLHC1, CLIC1, CLIP1, CLK1, CLK2, CLK3, CLK4, CLMN, CLN5, CLN6, CLOCK, CLP1, CLPP, CLU, CLUH, CMBL, CMC2, CMTM3, CMTR2, CNBD2, CNBP, CNEP1R1,
CNN3, CNNM2, CNNM4, CNOT11, CNOT6L, CNPPD1, CNPY4, CNST, CNTD1, COA1, COA3, COA6, COASY, COBLL1, COG2, COG3, COG8, COIL, COL9A2, COL9A3, COMMD1, COMMD2, COMMD5, COMMD6, COMT,
COPB1, COPE, COPS2, COPS5, COPS6, COPS7A, COPS7B, COPS8, COPS9, COQ4, COQ5, COQ6, COQ8B, COQ9, CORO1C, CORO2A, CORO7, COX10, COX16, COX19, CPAMD8, CPB2, CPD, CPE, CPEB4,
CPLX2, CPPED1, CPSF1, CPSF4, CPVL, CREB1, CREB3L4, CREBL2, CREBZF, CRELD1, CREM, CRIM1, CRIPTO, CRKL, CRLF3, CRLS1, CRYGC, CRYM, CRYZ, CSAD, CSKMT, CSNK1A1, CSNK1D, CSNK1G3, CSPP1,
CST3, CSTF1, CSTPP1, CTBS, CTDNEP1, CTDP1, CTDSP1, CTDSP2, CTDSPL2, CTNNA1, CTNNB1, CTNND1, CTNS, CTSA, CTSB, CTSD, CTSH, CTU2, CTXN2, CUEDC1, CUEDC2, CUL3, CUL7, CUL9, CUX1,
CWC25, CX3CL1, CXCL17, CYB561D1, CYB5A, CYB5R4, CYBA, CYCS, CYGB, CYLD, CYP27A1, CYP2E1, CYP2R1, CYP2W1, CYP3A43, CYP4F12, CYP4F3, CYP4V2, CYP51A1, CYP7A1, CYREN, CYRIB, D2HGDH, DAAM1, DAG1,
DAGLB, DALRD3, DAPK2, DARS2, DBF4, DBI, DBNDD2, DBR1, DCAF11, DCAF6, DCAF7, DCBLD2, DCLRE1C, DCP1A, DCP1B, DCP2, DCPH1, DCTN5, DCTPP1, DCUN1D3, DCUN1D4, DCUN1D5, DDB1, DDB2, DDC,
DDIAS, DDIT4, DDX1, DDX19A, DDX19B, DDX46, DDX49, DDX5, DDX55, DDX59, DEAF1, DECR2, DEDD2, DEF6, DEF8, DELE1, DENND10, DENND1A, DENND2B, DENND3, DENND4A, DENND4C, DEPDC5, DEPDC7, DEPP1,
DEXI, DFFA, DGAT2, DGCR8, DGKD, DGKE, DGLUCY, DGUOK, DHCR24, DHDDS, DHODH, DHRS13, DHRS2, DHRS3, DHRS4L2, DHRS7, DHTKD1, DHX30, DHX8, DIAPH1, DIDO1, DIMT1, DIP2B, DISC1, DIXDC1,
DLC1, DLEU1, DLG2, DLG5, DLGAP4, DLX4, DMAC2, DMAP1, DMGDH, DMKN, DNA2, DNAAF19, DNAAF8, DNAAF9, DNAH14, DNAI1, DNAI4, DNAJA3, DNAJB1, DNAJB11, DNAJB2, DNAJB4, DNAJB9, DNAJC16, DNAJC2,
DNAJC25, DNAJC25-GNG10, DNAJC7, DNLZ, DNM1, DNMT3A, DNMT3B, DNPEP, DNTTIP2, DOCK4, DOCK6, DOK4, DOK6, DOP1B, DOT1L, DPH1, DPH7, DPP3, DPP8, DPP9, DPY19L4, DPY30, DPYSL2, DR1, DRAP1,
DRC10, DRC7, DRC8, DRG1, DRG2, DROSHA, DSCC1, DSP, DST, DTD1, DTD2, DTL, DTNB, DTWD1, DTX3L, DUS1L, DUS3L, DUSP16, DUSP22, DUSP28, DUSP6, DUSP9, DUT, DVL2, DYNC1LI1,
DYNLT2, DYNLT2B, DYNLT4, E2F1, E2F3, E4F1, EAF2, EAPP, EBAG9, EBF4, EBPL, ECE2, ECH1, ECHDC2, ECI2, ECT2, EDA, EDRF1, EEF1A1, EEF1AKMT1, EEF1AKMT4, EEF1AKMT4-ECE2, EEF1D, EEF2, EEF2K,
EEFSEC, EEIG1, EEPD1, EFCAB13, EFHC1, EFHD1, EFL1, EFNA1, EFNA3, EFTUD2, EHD1, EHD4, EI24, EIF1B, EIF2AK1, EIF2AK2, EIF2B3, EIF2B5, EIF2D, EIF2S1, EIF3A, EIF3B, EIF3E, EIF3F, EIF3J,
EIF4A1, EIF4A2, EIF4A3, EIF4B, EIF4E, EIF4E2, EIF4EBP2, EIF4G2, EIF5A2, EIF5B, EIF6, ELF1, ELF2, ELF3, ELK4, ELL, ELMOD2, ELMOD3, ELOVL2, ELOVL3, ELOVL6, ELP1, ELP2, ELP5, EMC1,
EMC2, EMC3, EMC7, EME1, EML1, EMX1, ENC1, ENGASE, ENKD1, ENO1, ENO2, ENOPH1, ENPP3, ENTPD5, ENTPD7, ENY2, EOGT, EP300, EP400, EP400P1, EPAS1, EPB41L4B, EPB41L5, EPCAM, EPG5,
EPHA2, EPHB4, EPHX2, EPM2A, EPM2AIP1, EPS8, EPS8L2, EPS8L3, ERAP1, ERCC1, ERCC4, ERF, ERH, ERI1, ERI2, ERLEC1, ERLIN1, ERMAP, ERMARD, ERMP1, ERN1, ERRFI1, ERV3-1, ESCO1, ESD,
ESF1, ESPN, ESRP2, ESYT1, ESYT2, ESYT3, ETAA1, ETF1, ETFA, ETHE1, ETNK1, ETNK2, ETV2, ETV4, ETV5, ETV6, EVA1A, EVA1B, EXD3, EXOC3L1, EXOC3L4, EXOC5, EXOSC1, EXOSC3, EXOSC4,
EXOSC5, EXOSC6, EXOSC7, EXOSC9, EXT1, EYS, EZH1, EZH2, EZR, F10, F2, F5, F7, FA2H, FAABTP, FAAH, FAAP100, FADS1, FAF2, FAHD1, FAM107B, FAM114A2, FAM133B, FAM13A, FAM161B,
FAM162A, FAM168B, FAM169A, FAM186A, FAM187A, FAM227B, FAM228B, FAM229B, FAM3B, FAM43A, FAM53B, FAM53C, FAM76B, FAM86B1, FAM8A1, FAN1, FANCA, FANCB, FANCC, FANCD2, FANCI, FARP2, FARSA, FASTKD1, FASTKD4,
FAT1, FAU, FBL, FBLL1, FBLN1, FBXL12, FBXL8, FBXO15, FBXO21, FBXO22, FBXO25, FBXO30, FBXO34, FBXO36, FBXO38, FBXO4, FBXO45, FBXO5, FBXW2, FBXW5, FBXW8, FCHO2, FDFT1, FDXACB1, FEM1C,
FEZF1, FGA, FGD4, FGD6, FGF14, FGFR2, FGFR3, FGFR4, FGG, FGL1, FIBP, FIRRM, FIS1, FITM2, FIZ1, FKBP10, FKBP1A, FKBP2, FKBP9, FKSG59, FLNA, FLOT1, FLVCR2, FMC1, FMNL3,
FN1, FNBP1, FNBP4, FNDC3B, FNDC4, FNIP1, FNIP2, FNTA, FNTB, FOS, FOSL2, FOXA1, FOXA2, FOXD1, FOXD3, FOXJ3, FOXK2, FOXN2, FOXN3, FOXO3, FOXP1, FOXRED2, FRA10AC1, FRAT2, FRMD8,
FRS3, FRY, FSAF1, FSCN1, FSD1, FSD1L, FTCDNL1, FTH1, FTL, FTO, FTSJ3, FUBP1, FUBP3, FUCA2, FUOM, FUT5, FZD3, FZD4, G3BP2, G6PC3, GAB1, GABARAP, GABARAPL1, GABPA, GABPB1,
GABRE, GADD45A, GADD45B, GAK, GALK2, GALNT11, GALT, GAMT, GAN, GANAB, GAPDH, GAPVD1, GAR1, GARNL3, GARRE1, GARS1, GATA2, GATA4, GATC, GCAT, GCKR, GCLM, GCN1, GCNT2, GDF15,
GDI2, GEMIN4, GEMIN7, GET1, GFM1, GFM2, GFPT1, GGA1, GGA2, GGACT, GGCX, GGH, GGT1, GHRL, GID8, GINM1, GINS1, GINS2, GINS3, GIPC1, GIPC2, GLB1, GLB1L, GLG1, GLIS2,
GLO1, GLRA1, GLS, GLT8D1, GLTPD2, GLUD1, GLUL, GLYCTK, GMDS, GMEB2, GNA11, GNAI2, GNB1, GNB1L, GNE, GNG4, GNG5, GNL3, GNPAT, GNPDA2, GNPNAT1, GNPTG, GOLGA1, GOLGA2, GOLGA3,
GOLGA5, GOLGA8A, GOLGA8B, GOLIM4, GOLPH3, GORASP2, GOSR1, GOSR2, GOT2, GPAA1, GPALPP1, GPATCH3, GPC6, GPHN, GPHRA, GPHRB, GPI, GPN1, GPN2, GPN3, GPR160, GPR35, GPR6, GPR78, GPRC5C,
GPS2, GPT2, GPX1, GPX2, GPX4, GRAMD1C, GRAMD2B, GRB7, GREB1, GRHPR, GRIA2, GRIN3B, GRM1, GRM2, GSE1, GSPT1, GSR, GSTA4, GSTCD, GSTK1, GSTM3, GSTO1, GTF2A1, GTF2E2, GTF2H2C,
GTF2I, GTF3A, GTF3C3, GTF3C5, GTF3C6, GTPBP10, GTPBP8, GUCD1, GUK1, GUSB, GZF1, H1-0, H1-10, H2AC11, H2AC4, H2AC6, H2AC7, H2AZ1, H2AZ2, H2BC15, H2BC17, H2BC4, H2BC5, H3-3A, H3C1,
H4C1, H6PD, HAAO, HACD2, HACE1, HACL2, HADHA, HADHB, HAGH, HAL, HAMP, HAPSTR1, HARBI1, HASPIN, HBP1, HCFC1R1, HDAC2, HDAC5, HDAC7, HDDC3, HDGF, HDLBP, HEATR5A, HEBP2, HEG1,
HELB, HELQ, HELZ, HEMK1, HEMK2, HERC3, HERC4, HERPUD1, HES1, HES6, HEXIM1, HGD, HHATL, HIBADH, HIBCH, HIF1AN, HIGD2A, HINT1, HIPK1, HIRA, HIRIP3, HIVEP1, HIVEP2, HJV, HK1,
HLCS, HLF, HMGA1, HMGB1, HMGCL, HMGN3, HMGN4, HMGXB3, HMOX1, HMOX2, HMSD, HNF1A, HNF4A, HNF4G, HNRNPA1, HNRNPAB, HNRNPD, HNRNPDL, HNRNPF, HNRNPH1, HNRNPH3, HNRNPK, HNRNPL, HNRNPLL, HNRNPR,
HNRNPU, HNRNPUL1, HNRNPUL2, HNRNPUL2-BSCL2, HOOK1, HOXA4, HP, HPCAL1, HPN, HPR, HPS4, HPX, HRH3, HS1BP3, HS3ST2, HSBP1L1, HSD11B1L, HSD17B11, HSD17B12, HSD17B2, HSD17B4, HSD17B7, HSF2, HSF2BP, HSF4,
HSP90AA1, HSP90B1, HSPA1A, HSPA1B, HSPA1L, HSPA8, HSPB1, HSPBAP1, HSPH1, HTR5A, HTT, HUS1, HYAL1, HYAL2, HYAL3, HYAL4, IARS2, IBA57, ICAM1, ICE1, ICE2, ID1, ID2, IDE, IDH1,
IDH3A, IDI1, IER2, IER3, IFITM3, IFRD1, IFT38, IFT56, IFT74, IGDCC3, IGF2BP2, IGF2BP3, IGFALS, IGFBP1, IGHMBP2, IKBKG, IKZF3, IKZF4, IKZF5, IL17RB, IL1R1, IL1RAP, IL1RN, IL40, IL4I1,
IL4R, IL5, IL5RA, IL6R, ILK, IMPA1, IMPA2, IMPDH2, ING2, ING5, INHA, INHBE, INKA2, INO80, INO80B, INO80B-WBP1, INO80C, INO80E, INPP5A, INPP5B, INSR, INTS1, INTS10, INTS12, INTS14,
INTS5, INTS6, IPMK, IPO11, IPO5, IPO7, IPPK, IQCB1, IQGAP2, IRF2, IRF2BP2, IRF2BPL, IRF9, IRS1, ISCA1, ISL2, ISLR2, ISM1, IST1, ISY1, ITFG2, ITGA1, ITGA2, ITGA6, ITGA7,
ITGAE, ITGB1, ITGB2, ITGB5, ITIH1, ITIH2, ITK, ITPRID2, JADE1, JAG1, JAKMIP1, JARID2, JDP2, JMJD1C, JMJD4, JMJD6, JOSD1, JRK, JSRP1, JUN, JUNB, JUND, KANK4, KANSL1, KANSL1L,
KANSL3, KANTR, KAT8, KATNA1, KAZALD1, KBTBD4, KBTBD6, KCNAB2, KCNB1, KCNE3, KCNG3, KCNH6, KCNK12, KCTD14, KCTD18, KCTD2, KCTD20, KCTD5, KCTD8, KCTD9, KDM1A, KDM1B, KDM2A, KDM2B, KDM3A,
KDM3B, KDM5A, KDM5B, KDM7A, KEAP1, KHDC4, KHK, KHSRP, KIAA0825, KIAA1217, KIAA1586, KICS2, KIF11, KIF16B, KIF1B, KIF2A, KIFC3, KLB, KLC4, KLF10, KLF11, KLF6, KLHDC2, KLHDC4, KLHDC8A,
KLHL11, KLHL12, KLHL17, KLHL21, KLHL22, KLHL23, KLHL24, KLRG1, KMT2A, KMT2C, KMT5A, KNL1, KPNA1, KPNA2, KPNA4, KPNA5, KPNA7, KPNB1, KPTN, KRAS, KRI1, KRT18, KRT19, KRT7, KRT8,
KRTAP3-1, L3MBTL1, L3MBTL2, LACC1, LACTB2, LAD1, LAMP1, LAMTOR2, LAMTOR3, LAMTOR4, LAMTOR5, LANCL2, LARP1, LARP1B, LARP7, LASP1, LATS1, LBX2, LCAT, LCK, LCMT2, LCOR, LDB1, LDHA, LDLR,
LDLRAD4, LEAP2, LEFTY1, LEMD2, LEMD3, LEPR, LEPROT, LETM1, LFNG, LGALS1, LGALS8, LGR4, LGR5, LHFPL5, LIG3, LIMD1, LIMK1, LIMS1, LIN54, LIN7C, LIPT1, LLGL2, LMAN2, LMBR1, LMCD1,
LMNA, LMNTD2, LMO7, LNP1, LOC102724560, LOC645967, LONP1, LOX, LOXL4, LPAR6, LPIN1, LPIN3, LPXN, LRCH3, LRIG1, LRMDA, LRP11, LRP2BP, LRR1, LRRC1, LRRC27, LRRC28, LRRC37A3, LRRC37B, LRRC40,
LRRC41, LRRC45, LRRC59, LRRC61, LRRC75B, LRRCC1, LRRD1, LRRFIP1, LRSAM1, LSAMP, LSG1, LSM1, LSM14B, LSM2, LSM4, LSM5, LSR, LTA4H, LTAP1, LTB4R2, LTBR, LTO1, LTV1, LUC7L, LUC7L3,
LYAR, LYPLA1, LYRM1, LYZ, LZTR1, LZTS2, M6PR, MAB21L3, MACF1, MACROH2A2, MAD1L1, MAD2L1BP, MAF, MAFK, MAG, MAGIX, MAK16, MAMDC2, MAML1, MAN1A1, MAN2C1, MANF, MANSC1, MAOB, MAP1LC3B,
MAP2K1, MAP2K2, MAP2K3, MAP3K1, MAP3K8, MAP3K9, MAP4K3, MAP4K5, MAPDA, MAPK11, MAPK6, MAPK8, MAPK8IP2, MAPK9, MAPKBP1, MAPRE2, MAPT, MARCHF2, MARCHF4, MARCHF6, MARCHF7, MARCHF8, MARF1, MARK4, MARS1,
MASP1, MASP2, MASTL, MATCAP2, MATK, MAU2, MAZ, MBD2, MBD5, MBD6, MBL2, MBNL1, MBOAT7, MBTPS1, MBTPS2, MCAT, MCC, MCCC1, MCCC2, MCEE, MCF2L, MCFD2, MCL1, MCM2, MCM3AP,
MCM4, MCM7, MCM8, MCRIP1, MCRIP2, MCU, MDC1, MDH1, MDK, MDM2, MDM4, MED12L, MED13, MED15, MED20, MED22, MED23, MED7, MEF2B, MEF2D, MEIS1, MEIS2, MELK, MEMO1, MEN1,
MESD, MET, METAP1, METAP1D, METAP2, METTL13, METTL15, METTL18, METTL21A, METTL23, METTL2A, METTL3, METTL9, MEX3C, MEX3D, MFAP3, MFF, MFSD1, MFSD11, MGA, MGAT1, MGAT2, MGAT4A, MGME1, MGRN1,
MGST1, MGST2, MIA2, MICAL2, MICU1, MICU2, MICU3, MIDN, MIEF2, MIEN1, MIF4GD, MIGA2, MINDY2, MINDY3, MINK1, MIR1915HG, MISFA, MIX23, MIXL1, MKKS, MKNK2, MLEC, MLF2, MLH1, MLIP,
MLLT1, MLLT3, MLST8, MLXIPL, MMACHC, MMP11, MMP15, MNAT1, MND1, MNT, MOB4, MOGAT2, MOGAT3, MORN1, MOSPD2, MPC2, MPDU1, MPG, MPHOSPH10, MPLKIP, MPP1, MPPE1, MPST, MPZL1, MRAS,
MRFAP1L1, MRGBP, MRM1, MRM2, MRPL1, MRPL15, MRPL18, MRPL2, MRPL21, MRPL27, MRPL3, MRPL32, MRPL34, MRPL35, MRPL36, MRPL38, MRPL39, MRPL40, MRPL44, MRPL46, MRPL48, MRPL49, MRPL52, MRPL53, MRPS10,
MRPS15, MRPS16, MRPS18B, MRPS18C, MRPS2, MRPS23, MRPS24, MRPS27, MRPS28, MRPS31, MRPS35, MRRF, MSH5, MSH6, MSI2, MSL1, MSRB1, MST1, MSTO1, MTA2, MTA3, MTAP, MTARC2, MTDH, MTERF1,
MTERF3, MTERF4, MTF2, MTFR1L, MTFR2, MTG1, MTHFD1L, MTHFD2, MTHFR, MTHFS, MTIF2, MTMR12, MTNAP1, MTRES1, MTSS2, MTTP, MTUS1, MUTYH, MXI1, MXRA7, MYCBP, MYCBP2, MYDGF, MYL5, MYL6B,
MYLIP, MYNN, MYO10, MYO18A, MYO5C, MYO7A, MYOM3, MYORG, MYSM1, MZT2A, N4BP1, NAA20, NAA40, NAA60, NAA80, NAB2, NABP1, NABP2, NACA, NADK2, NAE1, NAGA, NAGLU, NAGPA, NAMPT
